# developmental and epileptic encephalopathy 80

Organism: Xenopus laevis
Source: Alliance of Genome Resources disease annotations
Evidence codes: IEA electronic annotation

A developmental and epileptic encephalopathy characterized by onset in the first year of life of refractory seizures, severe global developmental delay, and defective synthesis of glycosylphosphatidylinositol that has material basis in homozygous or compound heterozygous mutation in the PIGB gene on chromosome 15q21.3.

Associated genes (2):
- pigb.L (phosphatidylinositol glycan anchor biosynthesis class B L homeolog): implicated via orthology, IEA based on PIGB (Hsa)
- pigb.S (phosphatidylinositol glycan anchor biosynthesis class B S homeolog): implicated via orthology, IEA based on PIGB (Hsa)

Identifier: DOID:0112216
Synonyms: DEE80; early infantile epileptic encephalopathy 80; EIEE80; glycophosphatidylinositol biosynthesis defect 20; glycosylphosphatidylinositol biosynthesis defect 20; GPIBD20
Parent terms: is a early infantile epileptic encephalopathy; is a autosomal recessive disease; is a developmental and epileptic encephalopathy; is a Glycosylphosphatidylinositol Deficiency
